ichthyosis follicularis-alopecia-photophobia syndrome 1
Mus musculus, Alliance of Genome Resources disease annotations

A syndrome characterized by ichthyosis follicularis, atrichia, and photophobia that has material basis in hemizygous or homozygous mutation in the MBTPS2 gene on chromosome Xp22.12.

Identifier: DOID:0111821
Synonyms: ichthyosis follicularis, atrichia, and photophobia with or without brain anomalies, retardation, ectodermal dysplasia, skeletal malformations, Hirschsprung disease, ear/eye anomalies, cleft palate/cryptorchidism, and kidney dysplasia/hypoplasia; ichthyosis follicularis-atrichia-photophobia syndrome 1; IFAP1; IFAP syndrome 1; IFAP syndrome-1 with or without Bresheck syndrome; IFAP syndrome with or without Bresheck syndrome
Parent terms: is a X-linked recessive disease; is a IFAP Syndrome
Evidence codes: IEA electronic annotation

Associated genes (1):
- Mbtps2 (membrane-bound transcription factor peptidase, site 2): implicated via orthology, IEA based on MBTPS2 (Hsa)
